# negative regulation of long-term synaptic potentiation

Organism: Homo sapiens
Source: miEAA, miRPathDB GO Biological process mature

microRNAs (2):
- hsa-miR-490-5p
- hsa-miR-130b-3p
